# RNA Export From Nucleus (GO:0006405)

Organism: Homo sapiens
Source: Enrichr library GO Biological Process 2026
Set type: genes annotated to a Gene Ontology biological process
Resource: http://www.geneontology.org/

Genes (76):
- NXF2 (nuclear RNA export factor 2)
- CASC3 (CASC3 exon junction complex subunit)
- EIF4A3 (eukaryotic translation initiation factor 4A3)
- THOC5 (THO complex subunit 5)
- PCID2 (PCI domain containing 2)
- NUP85 (nucleoporin 85)
- SSB (small RNA binding exonuclease protection factor La)
- AGFG1 (ArfGAP with FG repeats 1)
- THOC6 (THO complex subunit 6)
- NUP153 (nucleoporin 153)
- SMG1 (SMG1 nonsense mediated mRNA decay associated PI3K related kinase)
- SMG6 (SMG6 nonsense mediated mRNA decay factor)
- NUP155 (nucleoporin 155)
- NUP214 (nucleoporin 214)
- NCBP3 (nuclear cap binding subunit 3)
- POM121 (POM121 transmembrane nucleoporin)
- NCBP2 (nuclear cap binding protein subunit 2)
- DDX19B (DEAD-box helicase 19B)
- FYTTD1 (forty-two-three domain containing 1)
- DDX39A (DExD-box helicase 39A)
- GLE1 (GLE1 RNA export mediator)
- RAN (RAN, member RAS oncogene family)
- HNRNPA2B1 (heterogeneous nuclear ribonucleoprotein A2/B1)
- XPO5 (exportin 5)
- NXT1 (nuclear transport factor 2 like export factor 1)
- CETN3 (centrin 3)
- SMG5 (SMG5 nonsense mediated mRNA decay factor)
- HNRNPA1 (heterogeneous nuclear ribonucleoprotein A1)
- XPOT (exportin for tRNA)
- THOC7 (THO complex subunit 7)
- SMG7 (SMG7 nonsense mediated mRNA decay factor)
- RBM8A (RNA binding motif protein 8A)
- LUZP4 (leucine zipper protein 4)
- UPF2 (UPF2 regulator of nonsense mediated mRNA decay)
- POLDIP3 (DNA polymerase delta interacting protein 3)
- NUP62 (nucleoporin 62)
- UPF1 (UPF1 RNA helicase and ATPase)
- DDX39B (DExD-box helicase 39B)
- YTHDC1 (YTH N6-methyladenosine RNA binding protein C1)
- NXF3 (nuclear RNA export factor 3)
- NCBP1 (nuclear cap binding protein subunit 1)
- RBM33 (RNA binding motif protein 33)
- SEM1 (SEM1 26S proteasome subunit)
- NUP88 (nucleoporin 88)
- CHTOP (chromatin target of PRMT1)
- NXF1 (nuclear RNA export factor 1)
- FMR1 (fragile X messenger ribonucleoprotein 1)
- SARNP (SAP domain containing ribonucleoprotein)
- EIF4E (eukaryotic translation initiation factor 4E)
- ENY2 (ENY2 transcription and export complex 2 subunit)
- NUP98 (nucleoporin 98 and 96 precursor)
- MCM3AP (minichromosome maintenance complex component 3 associated protein)
- CETN2 (centrin 2)
- THOC3 (THO complex subunit 3)
- THOC2 (THO complex subunit 2)
- POM121L2 (POM121 transmembrane nucleoporin like 2)
- RBM15B (RNA binding motif protein 15B)
- DDX25 (DEAD-box helicase 25)
- SRSF3 (serine and arginine rich splicing factor 3)
- NPAP1 (nuclear pore associated protein 1)
- MAGOHB (mago homolog B, exon junction complex subunit)
- TPR (translocated promoter region, nuclear basket protein)
- NUP133 (nucleoporin 133)
- ERH (ERH mRNA splicing and mitosis factor)
- PHAX (phosphorylated adaptor for RNA export)
- MAGOH (mago homolog, exon junction complex subunit)
- NUP160 (nucleoporin 160)
- THOC1 (THO complex subunit 1)
- NOL6 (nucleolar protein 6)
- ZC3H11A (zinc finger CCCH-type containing 11A)
- RAE1 (ribonucleic acid export 1)
- NUP107 (nucleoporin 107)
- XPO1 (exportin 1)
- POM121C (POM121 transmembrane nucleoporin C)
- NUP188 (nucleoporin 188)
- ALYREF (Aly/REF export factor)
